congenital muscular dystrophy with cataracts and intellectual disability
Mus musculus, Alliance of Genome Resources disease annotations

A congenital muscular dystrophy characterized by onset of progressive muscle weakness in early childhood with autosomal recessive inheritance that has material basis in homozygous or compound heterozygous mutation in the INPP5K gene (607875) on chromosome 17p13.

Identifier: DOID:0080197
Synonyms: congenital muscular dystrophy with cataracts and impaired intellectual development; MDCCAID
Parent terms: is a congenital muscular dystrophy; is a autosomal recessive disease; is a intellectual disability; is a limb-girdle muscular dystrophy; is a cataract
Evidence codes: IEA electronic annotation

Associated genes (1):
- Inpp5k (inositol polyphosphate 5-phosphatase K): implicated via orthology, IEA based on INPP5K (Hsa), inpp5ka (Dre)
